protein localization to endoplasmic reticulum
Rattus norvegicus, Gene Ontology annotations

A process in which a protein is transported to, or maintained in, a location within the endoplasmic reticulum.

Identifier: GO:0070972
Synonyms: protein localisation in endoplasmic reticulum; protein localization in endoplasmic reticulum; protein localization in ER
Parent terms: is a protein localization to organelle
Child terms with annotated genes: maintenance of protein localization in endoplasmic reticulum (14)
Aspect: biological process
Evidence codes: IEA electronic annotation; ISO sequence orthology; ISS sequence or structural similarity

Genes annotated directly (8):
- Ank2 (ankyrin 2): involved in, IEA; ISO
- Ddrgk1 (DDRGK domain containing 1): involved in, IEA; ISO
- Gabarapl2 (GABA type A receptor associated protein like 2): involved in, ISS; ISO
- Ppp1r15a (protein phosphatase 1, regulatory subunit 15A): involved in, ISO
- Sting1 (stimulator of interferon response cGAMP interactor 1): involved in, IEA; ISO
- Ubac2 (UBA domain containing 2): acts upstream of or within, ISO
- Vapa (VAMP associated protein A): involved in, ISS; ISO
- Ywhae (tyrosine 3-monooxygenase/tryptophan 5-monooxygenase activation protein, epsilon): involved in, ISO

Further genes annotated to more specific terms (14):
- Fkrp (fukutin related protein)
- Insig2 (insulin induced gene 2)
- LOC120102490 (insulin-induced gene 1 protein-like)
- Grik5 (glutamate ionotropic receptor kainate type subunit 5)
- Kdelr3 (KDEL endoplasmic reticulum protein retention receptor 3)
- Gja1 (gap junction protein, alpha 1)
- Erlec1 (endoplasmic reticulum lectin 1)
- Hspa5 (heat shock protein family A (Hsp70) member 5)
- Kdelr1 (KDEL endoplasmic reticulum protein retention receptor 1)
- Rer1 (retention in endoplasmic reticulum sorting receptor 1)
- Kdelr2 (KDEL endoplasmic reticulum protein retention receptor 2)
- Frey1 (Frey regulator of sperm-oocyte fusion 1)
- Os9 (OS9, endoplasmic reticulum lectin)
- Insig1 (insulin induced gene 1)
